Organism: Homo sapiens
Source: DIANA-TarBase v9

Targets supported by HITS-CLIP (80):
- SPTAN1 (spectrin alpha, non-erythrocytic 1)
- SAT1 (spermidine/spermine N1-acetyltransferase 1)
- RBX1 (ring-box 1)
- CAP1 (cyclase associated actin cytoskeleton regulatory protein 1)
- EPRS1 (glutamyl-prolyl-tRNA synthetase 1)
- SELENOT (selenoprotein T)
- CNOT6 (CCR4-NOT transcription complex subunit 6)
- GPRASP2 (G protein-coupled receptor associated sorting protein 2)
- GOLM2 (golgi membrane protein 2)
- SPART (spartin)
- TBC1D4 (TBC1 domain family member 4)
- SNURF (SNRPN upstream open reading frame)
- PRP4K (pre-mRNA processing factor kinase PRP4K)
- PARK7 (Parkinsonism associated deglycase)
- EEF1A1 (eukaryotic translation elongation factor 1 alpha 1)
- DNAJA2 (DnaJ heat shock protein family (Hsp40) member A2)
- CDK12 (cyclin dependent kinase 12)
- SLC6A6 (solute carrier family 6 member 6)
- YME1L1 (YME1 like 1 ATPase)
- OAZ1 (ornithine decarboxylase antizyme 1)
- ENSG00000289720
- HIPK3 (homeodomain interacting protein kinase 3)
- MSI2 (musashi RNA binding protein 2)
- OXCT1 (3-oxoacid CoA-transferase 1)
- PDCD10 (programmed cell death 10)
- VAMP2 (vesicle associated membrane protein 2)
- SNRPN (small nuclear ribonucleoprotein polypeptide N)
- ALKBH5 (alkB homolog 5, RNA demethylase)
- FBXO3 (F-box protein 3)
- CHD9 (chromodomain helicase DNA binding protein 9)
- PAM (peptidylglycine alpha-amidating monooxygenase)
- JPT1 (Jupiter microtubule associated homolog 1)
- STARD7 (StAR related lipid transfer domain containing 7)
- HSPD1 (heat shock protein family D (Hsp60) member 1)
- ENSG00000250644
- G3BP1 (G3BP stress granule assembly factor 1)
- RAB1B (RAB1B, member RAS oncogene family)
- VEGFA (vascular endothelial growth factor A)
- UGCG (UDP-glucose ceramide glucosyltransferase)
- RESF1 (retroelement silencing factor 1)
- TRIM2 (tripartite motif containing 2)
- KMT2D (lysine methyltransferase 2D)
- NCOA4 (nuclear receptor coactivator 4)
- RABGAP1 (RAB GTPase activating protein 1)
- CALCOCO2 (calcium binding and coiled-coil domain 2)
- FXR1 (FMR1 autosomal homolog 1)
- IGF1R (insulin like growth factor 1 receptor)
- PIK3C2B (phosphatidylinositol-4-phosphate 3-kinase catalytic subunit type 2 beta)
- CTRB2 (chymotrypsinogen B2)
- CTSD (cathepsin D)
- JADE3 (jade family PHD finger 3)
- FBXO38 (F-box protein 38)
- GPRC5A (G protein-coupled receptor class C group 5 member A)
- STRBP (spermatid perinuclear RNA binding protein)
- RNF185 (ring finger protein 185)
- ATN1 (atrophin 1)
- ELAVL1 (ELAV like RNA binding protein 1)
- PTPRN (protein tyrosine phosphatase receptor type N)
- NFE2L2 (NFE2 like bZIP transcription factor 2)
- KLF9 (KLF transcription factor 9)
- VPS35 (VPS35 retromer complex component)
- RICTOR (RPTOR independent companion of MTOR complex 2)
- TTN (titin)
- FMR1 (fragile X messenger ribonucleoprotein 1)
- SERINC1 (serine incorporator 1)
- NUCKS1 (nuclear casein kinase and cyclin dependent kinase substrate 1)
- SNED1 (sushi, nidogen and EGF like domains 1)
- KIF21A (kinesin family member 21A)
- BTRC (beta-transducin repeat containing E3 ubiquitin protein ligase)
- CDK13 (cyclin dependent kinase 13)
- RAD50 (RAD50 double strand break repair protein)
- ITCH (itchy E3 ubiquitin protein ligase)
- YWHAG (tyrosine 3-monooxygenase/tryptophan 5-monooxygenase activation protein gamma)
- ENSG00000283782
- RPS16 (ribosomal protein S16)
- PAPPA (pappalysin 1)
- TNFAIP3 (TNF alpha induced protein 3)
- DBF4 (DBF4-CDC7 kinase regulatory subunit)
- YEATS2 (YEATS domain containing 2)
- ALDOA (aldolase, fructose-bisphosphate A)

Targets supported by HITS-CLIP, PAR-CLIP (5):
- LDHA (lactate dehydrogenase A)
- LOC112694756 (uncharaterized LOC112694756)
- GRPEL1 (GrpE like 1, mitochondrial)
- AFF4 (ALF transcription elongation factor 4)
- NDUFS1 (NADH:ubiquinone oxidoreductase core subunit S1)

Targets supported by PAR-CLIP (182):
ABCC9, ABHD16A, ABI2, ACAP2, ACLY, AEBP2, AGO2, AKT2, AKTIP, ANGEL1, AP1S3, ARID2, ARID5B, ARIH1, ASH1L, ATF6, ATP5F1A, ATXN2, AZI2, B2M, BACH1, BAZ1A, BCLAF1, BHLHE40, BNIP3L,
BOD1L1, BSG, CACUL1, CASK, CCND2, CCNJ, CD74, CDC50A, CDKL5, CKAP2, CKS2, CLIP4, CREBRF, CRLF3, CSNK1G1, CSNK1G3, CTNNA1, CUL1, CYB5R4, DDI2, DLD, DNMBP, DOCK7, DOLPP1, ECT2,
EEF2, EFCAB14, ELF1, EPC1, ERLIN2, ESRRA, FAM76B, FEM1C, FHIP2A, FOXK2, FOXO1, FOXP1, GIGYF1, GPI, GTF2H1, H2AC13, H3C11, H6PD, HAX1, HEG1, HEXB, HILPDA, HIST1H3B, HNRNPF, HSP90AB1,
HSP90B1, HUWE1, HVCN1, INHBB, INPP5B, IRF4, KLHL24, KMT2A, KMT2E, KRAS, LCOR, LNX1, LPCAT1, LRIF1, LRRC58, LYRM2, MAGI1, MBIP, MCL1, MSL3, MT-CO3, MZB1, NFAT5, NFRKB, NLGN1,
NPTN, NR1D2, NR2C2, NR3C1, NSD3, OGDH, PANK2, PATZ1, PCF11, PEX2, PHLDB2, PIM2, PIWIL1, PLEKHA2, PPP1R10, PPP1R12A, PRRC2C, PSMB8, PWWP2A, RAD21, RAP1B, RBM12, RFX7, RIT1, RNGTT,
RPL14, RPL15, RPL37, RPL8, RPS21, RPS6KA1, RSBN1, SAMD8, SAMSN1, SCAP, SF3B3, SH3PXD2A, SLAMF1, SLC12A2, SLC25A44, SLC35F5, SMTN, SON, SOX12, SOX9, SPAG5, SPRED1, SPRING1, SRRM2, SSH1,
ST8SIA4, STAT1, SYNE1, SYNJ2, TAF6, TCF4, TENM2, TGIF2, TLR10, TMEM123, TMEM179B, TMEM50A, TMPO, TMTC3, TPST2, TRIM28, TUBB, U2AF2, UCHL5, VEZT, VPS35L, VTI1B, WDR45B, WNK1, YWHAB,
ZBTB20, ZFP36, ZNF207, ZNF451, ZNRF1, ZSCAN25, ZWILCH

microRNA: hsa-miR-378f
